Gene list: PMC4790111-NIHMS761377-supplement-2.xlsx-Genesets Danis Et Al1 16-DN1vsDN2 DN3 Up
Species: Homo sapiens
Database: Enrichr library Rummagene signatures
Study: PMC4790111
Set type: gene sets mined from supplementary tables of open-access papers
Resource: https://rummagene.com/

Labelled up (417):
GEM, CLNK, ASAH1, NAAA, XPC, PDGFRB, LRP1, VPS37C, ATP13A2, MYLK, PLA2G15, TSPAN4, CKAP4, CD74, SERPINF1, CEACAM5, EVL, PARP3, NFKBIZ, PRMT2, SPI1, ADGRL4, UNC93B1, ANXA3, NCF1B,
RASA2, NOL7, CCL5, DUSP6, ITGAX, IL18, ENG, MPO, BCL9L, FGD4, PROCR, S100A4, ABHD14B, ARHGEF10, DAPP1, CD72, OSBPL1A, SELENON, PLEK, ZFHX3, BCL3, GATM, IRF5, GRAMD2B, ZNRF1,
PKIB, HSD3B7, CTBP2, DEPTOR, EEA1, CD34, CASP1, SNX9, ABCC1, GLIPR1, BCL11A, ANKHD1, IER2, DYRK3, IER3, HSPA1A, ABCA3, FUT7, PAFAH2, NAGA, SLCO3A1, RPS6KA1, IL18RAP, PSG1, TBC1D24,
TMEM98, CEACAM1, GGTA1, KLF4, GCSAM, FCGR3A, ZCCHC18, VNN1, PLVAP, ALCAM, KIF17, CEACAM6, FRMD4B, CEACAM7, IL10RB, PRKCE, ATF3, ZCCHC12, TOB1, NR4A1, AMPD3, ELANE, SIGLEC6, CABLES2, ICA1,
CERS4, FZD6, PTPRE, PANK1, ARHGEF3, GADD45A, CSF1R, PTER, DCUN1D1, NRARP, PTGER3, DDX4, ECI1, TCF7L2, MEF2C, FCGR3B, PARP8, GRIA3, TNFAIP2, CD44, COQ8A, CCR2, FADS3, B3GNT5, KMT2C,
CD37, DHX58, PDE2A, MYADM, ARRB1, CD81, TAL1, IRF6, TGFBI, ST3GAL2, PLXNB2, GLIS2, CENATAC, PSG6, ATF6, ICAM1, IL17RE, TTPA, SIRT3, STX2, MYLIP, SELENOP, UBR2, ZYX, CD33,
LTBP3, DNASE2, RNASE4, CDK17, UBE2E2, TGM2, SCPEP1, RGS18, FGL2, CD163, DLGAP4, RHOB, PSG9, RGS1, OGFRL1, ABCA7, HSPA1B, PRDM5, CHN2, GSTM5, HOXA9, TPST2, CTSG, CD9, IRF8,
WWC2, RAI14, RAP2A, RUFY1, MICAL1, AR, RCN3, IGDCC4, BEX4, OAS2, KLF2, FOS, ZBTB20, IER5, HOXA5, NCF4, GADD45B, THSD1, GKAP1, RGS2, IL18R1, DKKL1, KLF7, FGD2, RAB31,
CCND1, ABHD4, IFIT1B, SPAG1, IFI44, GGT5, RBPMS, GRAMD1A, DNAJB4, PTGIR, ROBO1, KIT, DNAJC1, LPIN1, RNF149, FOXP1, CD47, LIMS1, PSG3, GSTM1, FCRL2, LBP, FKBP7, TLR7, IQGAP2,
ITGB7, PLXNC1, FCER1G, IFIT1, ADAMTS10, RNH1, IL4R, POLL, CTR9, DUSP1, RHOQ, EIF2AK4, SMAD7, STX3, GATA2, ANXA4, PRTN3, CALCRL, RUNX2, CBARP, ANKRD6, KCTD12, ARHGAP6, APOBR, FHOD3,
LMO2, CD52, AQP9, LPCAT1, FOSB, EGFL7, HPR, BCL6, APBB2, WDFY1, CTDSPL, PLEC, ORAI1, TMBIM1, GIMAP6, EBI3, PSG8, IFITM3, NCF1C, SMPDL3A, ZEB2, LDLRAP1, MEIS1, CRYZL1, DOCK7,
BNIP3, VCAM1, TYROBP, SLC35F5, CD86, HSPB1, BEX1, CTSS, SGMS1, P2RY14, LACTB, SCAF8, DENND5A, PLEKHA1, EGR1, PSG4, HDAC5, TNS1, SOCS5, NCF1, FLT3, LSP1, HMGA2, TRIM26, MMP2,
AKAP9, SPRY2, IFITM2, LATS2, PLCG2, MGST1, CD300A, SAMHD1, CA3, RCN1, TSC22D1, ANKHD1-EIF4EBP3, IFT81, TLR4, RSAD2, TEP1, ITGA9, CXCL1, DYM, IL31RA, FES, SHISA2, TRIO, HP, MAP3K8,
SASH1, SH3D19, ANXA1, HNF4A, RERE, COL9A3, UBL3, KMO, PTGER2, WDR81, ARHGAP35, ZFP36, LITAF, ARHGAP17, RBM39, TGFBR2, PLA2G4A, ARID5B, ZNF467, SKAP2, PER3, MYCN, RRAS, LRRK1, ST14,
ABHD14A, S100A6, MYO7A, NLGN2, TLR2, ARAP3, PCK2, KLRD1, CREM, GFI1B, FFAR2, SIRPA, NR2F6, JUN, HCK, CXCL3, TNFSF14, GOLM1, MYO1F, CSAD, NFKBIA, HDC, ST6GAL1, PPP3CA, WDFY2,
TJP1, SORL1, GAB1, ABCB10, HRH2, FCRL1, BEX2, ENDOD1, CAMK1D, GPRC5B, FASLG, CLCF1, TMPRSS3, SERINC1, AHNAK, USP2, ANXA6, CD7, IL15, SELENBP1, ABCA1, TCEAL1, CXCL2, CLEC4E, ZC3H12C,
GALM, IL1R1, CA2, SPSB4, TSPAN32, GCNT2, SLC50A1, PAQR7, SPECC1, MS4A3, AMOT, TDRD7, ITSN1, PLS3, SLC16A7, FBXO32, PSG7
